Therapeutic Target Database, successful target

Drugs by highest clinical status
Approved: Phytonadione (cofactor)

Function: Mediates the vitamin K-dependent carboxylation of glutamate residues to calcium-binding gamma-carboxyglutamate (Gla) residues with the concomitant conversion of the reduced hydroquinone form of vitamin K to vitamin K epoxide.
EC number: EC 4.1.1.90
Class: Carbon-carbon lyase
Synonyms: Vitamin K gamma glutamyl carboxylase; Gamma-glutamyl carboxylase; GGCX
Gene: GGCX
Target: Vitamin K-dependent gamma-carboxylase (GGCX)
